EPHB6 (EPH receptor B6)
Homo sapiens, KEA3, Cheng.PPI library

Content: binding partners compiled by Cheng and colleagues

Interacting proteins (12):
AFDN BCL6 CBL CRK CRKL EFNB2 EPHB1 EPHB4 GRB2 HDHD2 SAT1 SMAD2
